# atrial septal defect, sinus venosus type

Organism: Homo sapiens
Source: GenCC gene-disease validity submissions

Genes (1):
- CITED2 (Cbp/p300 interacting transactivator with ED-rich tail 2): supportive (autosomal dominant, Orphanet) PMID:16287139

Identifier: MONDO:0020436
